Organism: Rattus norvegicus
Source: Alliance of Genome Resources disease annotations
Evidence codes: IEA electronic annotation

Associated genes (18):
- Bbs10: implicated via orthology, IEA based on BBS10 (Hsa)
- Bbs9: implicated via orthology, IEA based on BBS9 (Hsa), bbs-9 (Cel)
- Nphp1 (nephrocystin 1): implicated via orthology, IEA based on NPHP1 (Hsa)
- Cep131 (centrosomal protein 131): implicated via orthology, IEA based on cep131 (Dre)
- Scaper (S-phase cyclin A-associated protein in the ER): implicated via orthology, IEA based on ssp3 (Dme)
- Bbs4: implicated via orthology, IEA based on bbs-4 (Cel)
- Bbs5: implicated via orthology, IEA based on BBS5 (Hsa), bbs-5 (Cel)
- Tbc1d32 (TBC1 domain family, member 32): implicated via orthology, IEA based on Tbc1d32 (Mmu)
- Bbs7: implicated via orthology, IEA based on BBS7 (Hsa), osm-12 (Cel)
- Ttc8 (tetratricopeptide repeat domain 8): implicated via orthology, IEA based on TTC8 (Hsa); IEA based on bbs-8 (Cel)
- Bbs2: implicated via orthology, IEA based on BBS2 (Hsa), bbs-2 (Cel), bbs2 (Dre)
- Mks1 (MKS transition zone complex subunit 1): implicated via orthology, IEA based on MKS1 (Hsa)
- Tmem67 (transmembrane protein 67): implicated via orthology, IEA based on TMEM67 (Hsa)
- Bbs1: implicated via orthology, IEA based on BBS1 (Hsa), bbs-1 (Cel), bbs1 (Dre)
- Ccdc28b (coiled coil domain containing 28B): implicated via orthology, IEA based on CCDC28B (Hsa)
- Mkks (MKKS centrosomal shuttling protein): implicated via orthology, IEA based on MKKS (Hsa)
- Arl6 (ARF like GTPase 6): implicated via orthology, IEA based on ARL6 (Hsa), arl-6 (Cel)
- Trim32 (tripartite motif-containing 32): implicated via orthology, IEA based on TRIM32 (Hsa)

Further genes annotated to more specific terms (11):
Bbip1, Bbs12, Cct5, Cep290, Cfap418, Ift172, Ift27, Ift74, Lztfl1, Sdccag8, Wdpcp

Disease: Bardet-Biedl syndrome
A syndrome that results from mutations in multiple BBS genes affecting cellular cilia structure or function (ciliopathy) resulting in variable presentation and characterized principally by obesity, retinitis pigmentosa, vision loss, polydactyly, mental retardation, hypogonadism, and renal failure in some cases.
Identifier: DOID:1935
Parent terms: is a autosomal recessive disease; is a ciliopathy; is a hypothalamic disease; is a syndrome
Child terms with annotated genes: Bardet-Biedl syndrome 20 (1); Bardet-Biedl syndrome 21 (1); Bardet-Biedl syndrome 22 (1); Bardet-Biedl syndrome 1 (3); Bardet-Biedl syndrome 2 (1); Bardet-Biedl syndrome 3 (1); Bardet-Biedl syndrome 4 (1); Bardet-Biedl syndrome 5 (1); Bardet-Biedl syndrome 6 (1); Bardet-Biedl syndrome 7 (1); Bardet-Biedl syndrome 8 (1); Bardet-Biedl syndrome 9 (1); Bardet-Biedl syndrome 10 (2); Bardet-Biedl syndrome 11 (1); Bardet-Biedl syndrome 12 (1); Bardet-Biedl syndrome 13 (1); Bardet-Biedl syndrome 14 (2); Bardet-Biedl syndrome 15 (1); Bardet-Biedl syndrome 16 (1); Bardet-Biedl syndrome 17 (1); Bardet-Biedl syndrome 18 (1); Bardet-Biedl syndrome 19 (1)
